microRNA set: Gnal
Species: Mus musculus
Database: miEAA, miRTarBase mature

microRNAs (20):
mmu-let-7b-5p, mmu-miR-15a-5p, mmu-miR-1896, mmu-miR-1971, mmu-miR-1981-5p, mmu-miR-24-3p, mmu-miR-3087-3p, mmu-miR-3110-5p, mmu-miR-3470b, mmu-miR-3471, mmu-miR-466d-5p, mmu-miR-466f, mmu-miR-466i-5p, mmu-miR-466k, mmu-miR-466l-5p, mmu-miR-5101, mmu-miR-5125, mmu-miR-669b-5p, mmu-miR-669c-5p, mmu-miR-669o-5p
